Organism: Homo sapiens
Source: Human Protein Atlas

Genes (39):
- TRHR (thyrotropin releasing hormone receptor): (cell type enhanced, 14.0 nCPM)
- ALKAL2 (ALK and LTK ligand 2): (cell type enhanced, 14.8 nCPM)
- GLP2R (glucagon like peptide 2 receptor): (cell type enhanced, 12.2 nCPM)
- POSTN (periostin): (cell type enhanced, 85.3 nCPM)
- ENSG00000285880: (cell type enhanced, 5.2 nCPM)
- OR2T11 (olfactory receptor family 2 subfamily T member 11): (cell type enhanced, 2.1 nCPM)
- SMIM36 (small integral membrane protein 36): (cell type enhanced, 22.6 nCPM)
- M1AP (meiosis 1 associated protein): (cell type enhanced, 16.6 nCPM)
- CXorf49C (chromosome X open reading frame 49C): (cell type enhanced, 2.7 nCPM)
- TRIM54 (tripartite motif containing 54): (cell type enhanced, 21.6 nCPM)
- KCNJ1 (potassium inwardly rectifying channel subfamily J member 1): (cell type enhanced, 6.9 nCPM)
- ARHGAP36 (Rho GTPase activating protein 36): (cell type enhanced, 8.3 nCPM)
- CAPN8 (calpain 8): (cell type enhanced, 7.9 nCPM)
- FEZF1 (FEZ family zinc finger 1): (cell type enhanced, 1.4 nCPM)
- CNGB1 (cyclic nucleotide gated channel subunit beta 1): (cell type enhanced, 115.6 nCPM)
- CPA4 (carboxypeptidase A4): (cell type enhanced, 1.9 nCPM)
- P2RX2 (purinergic receptor P2X 2): (cell type enhanced, 8.7 nCPM)
- OR2T10 (olfactory receptor family 2 subfamily T member 10): (cell type enhanced, 1.6 nCPM)
- TG (thyroglobulin): (cell type enhanced, 52.6 nCPM)
- DSC3 (desmocollin 3): (cell type enhanced, 1.9 nCPM)
- DCSTAMP (dendrocyte expressed seven transmembrane protein): (group enriched, 13.4 nCPM)
- KCNG1 (potassium voltage-gated channel modifier subfamily G member 1): (cell type enhanced, 48.3 nCPM)
- C22orf42 (chromosome 22 open reading frame 42): (cell type enhanced, 1.7 nCPM)
- IL31RA (interleukin 31 receptor A): (cell type enhanced, 2.5 nCPM)
- TFAP2D (transcription factor AP-2 delta): (cell type enhanced, 15.1 nCPM)
- DNAJC5G (DnaJ heat shock protein family (Hsp40) member C5 gamma): (group enriched, 14.3 nCPM)
- TACR3 (tachykinin receptor 3): (cell type enhanced, 32.1 nCPM)
- LHX2 (LIM homeobox 2): (group enriched, 41.0 nCPM)
- OR8D4 (olfactory receptor family 8 subfamily D member 4): (cell type enhanced, 2.2 nCPM)
- OTP (orthopedia homeobox): (group enriched, 5.0 nCPM)
- NCBP2L (nuclear cap binding protein subunit 2 like): (cell type enhanced, 2.2 nCPM)
- MEPE (matrix extracellular phosphoglycoprotein): (group enriched, 5.3 nCPM)
- MOXD1 (monooxygenase DBH like 1): (cell type enhanced, 94.4 nCPM)
- LRRC53 (leucine rich repeat containing 53): (group enriched, 5.9 nCPM)
- MS4A8 (membrane spanning 4-domains A8): (cell type enhanced, 8.1 nCPM)
- GLRA3 (glycine receptor alpha 3): (cell type enhanced, 161.0 nCPM)
- SLC22A9 (solute carrier family 22 member 9): (cell type enhanced, 17.4 nCPM)
- SLC17A6 (solute carrier family 17 member 6): (group enriched, 76.2 nCPM)
- ELOVL3 (ELOVL fatty acid elongase 3): (cell type enhanced, 1.8 nCPM)

Gene class: Elevated expression in amygdala excitatory (brain cell type)
